Organism: Homo sapiens
Source: Enrichr library Rare Diseases GeneRIF Gene Lists
Set type: genes associated with a disease
Resource: https://www.ncbi.nlm.nih.gov/gene/about-generif

Genes (189):
SIRT1, DKK3, HTR4, RREB1, BCL2L11, IFI6, ONECUT1, NTRK3, MET, DEPTOR, BAG1, CCND1, ROBO1, SPHK1, NRP2, MCF2, GPC3, KRT20, EEF1A2, BRCA2, TFE3, ELOC, ETS1, GMNN, ETV6,
GATA3, CLDN5, DAPK3, HHLA2, MRTFA, MMP2, CLDN18, LYZ, FN1, PDIA2, PRKCD, KLK8, TGFB1, TP73, SLC39A3, GALNT6, TNC, POMC, CELA3A, LFNG, BRCA1, CRISP3, HSP90B1, SCGB2A2, PIK3CA,
REG3A, ERBB2, SERPINB5, INSM1, TNFRSF10A, CD44, NOTCH1, CDH1, RB1, PTEN, CDX2, NRP1, NKX2-1, ITGB3, BHLHE40, HIP1, INHA, PRRX2, NFATC1, RBM10, KRAS, SPINK1, MIR21, STK11, SGCA,
BRAF, SOX17, PLAG1, MEN1, KRT7, CDKN2A, YAP1, CCDC6, RPS6KB1, MUC2, MIR218-1, HMMR, BSND, HGF, LEF1, ERG, EML4, CTNNB1, TP63, MME, GSC, MGMT, MIR375, PAX8, SLC5A5,
DCLK1, ETV1, SOX11, TMSB4X, CD274, TCF3, RHOA, ALK, ADAM9, MAPT, MMP9, AMACR, BCL2, BGLAP, TNFRSF10D, TPX2, SULF1, IDH2, ITGB4, CLDN7, GATA4, GLP1R, RET, EGR1, PTF1A,
AQP3, CA6, TP53, HIF1A, SOX9, ROS1, ANO1, AICDA, NCOA3, FOXA2, WNT1, KLK13, ROCK1, CD99, PDPK1, EIF2S1, VTCN1, SOX10, CIMIP1, LOXL2, BUB1, CTNNA1, LCN2, MTOR, BCL10,
PROM1, ENPP2, BMF, EGFR, NR1H2, ITGB1, PI4KB, MUC1, MSANTD3, HES1, WWTR1, GNAS, PLK1, APC, SULF2, CDH17, KLF5, BHLHA15, TRIM62, PRKAR1A, MCM2, WWOX, RECK, PSCA, TMPRSS2,
STAT3, AR, NUMB, FHIT, VEGFA, SPTBN1, DAG1, GATA6, MMP7, STAT5A, EIF2AK3, NES, RAF1, ESR2

Gene set: Acinic cell carcinoma
